Organism: Drosophila melanogaster
Source: FlyBase phenotype annotations (phenotypic class, or the anatomical structure affected)

Genes whose perturbation gives this phenotype (7):
- PQBP1 (Poly-glutamine tract binding protein 1): PQBP1<PL00109> PMID:26002102
- PIG-V (Phosphatidylinositol glycan anchor biosynthesis class V): PIG-V<f05618> (somatic clone) PMID:23250212
- Synd (Syndapin): Synd<661T> (adult stage) PMID:31371377
- chp (chaoptin): chp<unspecified> PMID:26002102; chp<2> PMID:23250212; chp<2> PMID:24705015
- Moe (Moesin): Moe<PL54> (adult stage) PMID:31371377
- EMC3 (ER membrane protein complex subunit 3): EMC3<Δ4> PMID:25715730
- Slik (Sterile20-like kinase): Slik<1> (adult stage) PMID:31371377

Phenotype: rhabdomere microvillus
